Organism: Schizosaccharomyces pombe
Source: PomBase single-locus phenotype annotations

Genes whose perturbation gives this phenotype (3):
- epe1 (Jmjc domain-containing protein Epe1): epe1delta (deletion, reporter gene assay) PMID:25831549; epe1delta (deletion, reporter gene assay) PMID:25838386; epe1-H297A (amino_acid_mutation, Not assayed or wild type, reporter gene assay) PMID:25831549; 3 more
- hos2 (class 1 histone deacetylase Hos2): hos2delta (deletion, cell growth assay) PMID:9628926
- iec5 (Ino80 complex subunit Iec5): iec5delta (deletion, reporter gene assay) PMID:33378674

Phenotype: increased duration of heterochromatin maintenance
A cellular process phenotype observed in the vegetative growth phase of the life cycle in which the duration of heterochromatin maintenance is longer than normal. Heterochromatin maintenance is the process that preserves heterochromatin in a stable functional or structural state.
Identifier: FYPO:0004544
Synonyms: increased duration of heterochromatin maintenance during vegetative growth; prolonged heterochromatin maintenance
Parent terms: is a abnormal heterochromatin organization during vegetative growth
